Conventional Dendritic cell - Bone Marrow
Homo sapiens, Enrichr library HuBMAP ASCTplusB augmented 2022

Set type: marker genes of a cell type
Resource: https://hubmapconsortium.github.io/ccf-asct-reporter/

Genes (108):
- ABI3 (ABI family member 3)
- ADAP2 (ArfGAP with dual PH domains 2)
- AQP3 (aquaporin 3 (Gill blood group))
- ASGR2 (asialoglycoprotein receptor 2)
- BCL2L11 (BCL2 like 11)
- BMP8B (bone morphogenetic protein 8b)
- CADM1 (cell adhesion molecule 1)
- CCL3 (C-C motif chemokine ligand 3)
- CCL4 (C-C motif chemokine ligand 4)
- CCR1 (C-C motif chemokine receptor 1)
- CCR2 (C-C motif chemokine receptor 2)
- CCR5 (C-C motif chemokine receptor 5)
- CD101 (CD101 molecule)
- CD180 (CD180 molecule)
- CD1C (CD1c molecule)
- CD1D (CD1d molecule)
- CD200R1 (CD200 receptor 1)
- CD300C (CD300c molecule)
- CD300E (CD300e molecule)
- CD300LB (CD300 molecule like family member b)
- CD48 (CD48 molecule)
- CD86 (CD86 molecule)
- CD93 (CD93 molecule)
- CLEC10A (C-type lectin domain containing 10A)
- CLEC12A (C-type lectin domain family 12 member A)
- CLEC1B (C-type lectin domain family 1 member B)
- CLEC4A (C-type lectin domain family 4 member A)
- CLEC9A (C-type lectin domain containing 9A)
- CPNE5 (copine 5)
- CTSH (cathepsin H)
- CX3CR1 (C-X3-C motif chemokine receptor 1)
- CYBB (cytochrome b-245 beta chain)
- DOK2 (docking protein 2)
- FBP1 (fructose-bisphosphatase 1)
- FCER1A (Fc epsilon receptor Ia)
- FCER2 (Fc epsilon receptor II)
- FCGR2B (Fc gamma receptor IIb)
- FCGR2C (Fc gamma receptor IIc (gene/pseudogene))
- FCGR3A (Fc gamma receptor IIIa)
- FCN1 (ficolin 1)
- FCRL3 (Fc receptor like 3)
- FGR (FGR proto-oncogene, Src family tyrosine kinase)
- GIMAP4 (GTPase, IMAP family member 4)
- GIMAP5 (GTPase, IMAP family member 5)
- GIMAP8 (GTPase, IMAP family member 8)
- GNGT2 (G protein subunit gamma transducin 2)
- GPBAR1 (G protein-coupled bile acid receptor 1)
- GPR160 (G protein-coupled receptor 160)
- GPR65 (G protein-coupled receptor 65)
- GRAP2 (GRB2 related adaptor protein 2)
- HCK (HCK proto-oncogene, Src family tyrosine kinase)
- HLA-DOB (major histocompatibility complex, class II, DO beta)
- HLA-DPB1 (major histocompatibility complex, class II, DP beta 1)
- HLA-DQA2 (major histocompatibility complex, class II, DQ alpha 2)
- HSPA7 (heat shock protein family A (Hsp70) member 7 (pseudogene))
- IGHG1 (immunoglobulin heavy constant gamma 1 (G1m marker))
- IGKC (immunoglobulin kappa constant)
- IGLC2 (immunoglobulin lambda constant 2)
- IGLC3 (immunoglobulin lambda constant 3 (Kern-Oz+ marker))
- IL10RA (interleukin 10 receptor subunit alpha)
- IRF4 (interferon regulatory factor 4)
- ITGAM (integrin subunit alpha M)
- ITGB7 (integrin subunit beta 7)
- KCNQ1 (potassium voltage-gated channel subfamily Q member 1)
- KIAA0040 (KIAA0040)
- LAX1 (lymphocyte transmembrane adaptor 1)
- LILRA1 (leukocyte immunoglobulin like receptor A1)
- LILRB1 (leukocyte immunoglobulin like receptor B1)
- LILRB2 (leukocyte immunoglobulin like receptor B2)
- LILRB3 (leukocyte immunoglobulin like receptor B3)
- LILRB4 (leukocyte immunoglobulin like receptor B4)
- LRRC25 (leucine rich repeat containing 25)
- LY86 (lymphocyte antigen 86)
- MEI1 (meiotic double-stranded break formation protein 1)
- MNDA (myeloid cell nuclear differentiation antigen)
- MPEG1 (macrophage expressed 1)
- MS4A14 (membrane spanning 4-domains A14)
- MS4A4A (membrane spanning 4-domains A4A)
- MS4A6A (membrane spanning 4-domains A6A)
- NAPSB (napsin B aspartic peptidase (pseudogene))
- NCF1C (neutrophil cytosolic factor 1C (pseudogene))
- NCF2 (neutrophil cytosolic factor 2)
- NLRC4 (NLR family CARD domain containing 4)
- NOD2 (nucleotide binding oligomerization domain containing 2)
- P2RY10 (P2Y receptor family member 10)
- P2RY13 (purinergic receptor P2Y13)
- PCED1B (PC-esterase domain containing 1B)
- PILRA (paired immunoglobin like type 2 receptor alpha)
- PRDM1 (PR/SET domain 1)
- RBM47 (RNA binding motif protein 47)
- SFMBT2 (Scm like with four mbt domains 2)
- SIGLEC7 (sialic acid binding Ig like lectin 7)
- SIGLEC9 (sialic acid binding Ig like lectin 9)
- SIRPB1 (signal regulatory protein beta 1)
- SIRPB2 (signal regulatory protein beta 2)
- SLAMF1 (signaling lymphocytic activation molecule family member 1)
- SLAMF6 (SLAM family member 6)
- SLC16A6 (solute carrier family 16 member 6)
- SP140 (SP140 nuclear body protein)
- ST14 (ST14 transmembrane serine protease matriptase)
- TLDC2 (TBC/LysM-associated domain containing 2)
- TLR8 (toll like receptor 8)
- TMCC3 (transmembrane and coiled-coil domain family 3)
- TNFSF8 (TNF superfamily member 8)
- TRIB1 (tribbles pseudokinase 1)
- VIPR1 (vasoactive intestinal peptide receptor 1)
- XCR1 (X-C motif chemokine receptor 1)
- ZBP1 (Z-DNA binding protein 1)
